Phenotype: radial spoke
Species: Drosophila melanogaster
Database: FlyBase phenotype annotations (phenotypic class, or the anatomical structure affected)

Genes whose perturbation gives this phenotype (1):
- Dic61B (Dynein intermediate chain at 61B): Dic61B<ms21> PMID:22145020
